PLD6
Homo sapiens, Enrichr library BioPlex 2017

Set type: proteins that physically interact with the named protein or belong to its complex
Resource: http://bioplex.hms.harvard.edu/

Genes (10):
SFN C3AR1 PEX19 SPPL2B MME SLC9A6 IL27RA KCNS3 KCNC4 MAGEE2
